# ibutilide pharmacodynamics pathway

Organism: Rattus norvegicus
Source: Rat Genome Database Pathway Ontology annotations
Evidence codes: ISO sequence orthology

The pathway of ibutilide-target interaction and of the biochemical or physiological responses to drug. The drug is an antiarrhythmic agent. Genetic variations can cause differences in the response of the organism to the drug.

Genes annotated directly: ISO from SMPDB (59):
- Cacna1g (calcium voltage-gated channel subunit alpha1 G)
- Tnni2 (troponin I2, fast skeletal type)
- Cacna2d2 (calcium voltage-gated channel auxiliary subunit alpha2delta 2)
- Atp1b2 (ATPase Na+/K+ transporting subunit beta 2)
- Ryr2 (ryanodine receptor 2)
- Cacnb1 (calcium voltage-gated channel auxiliary subunit beta 1)
- Sntb1 (syntrophin, beta 1)
- Prkaca (protein kinase cAMP-activated catalytic subunit alpha)
- Cacna1c (calcium voltage-gated channel subunit alpha1 C)
- Kcnq1 (potassium voltage-gated channel subfamily Q member 1)
- Tpm1 (tropomyosin 1)
- Kcnk1 (potassium two pore domain channel subfamily K member 1)
- Kcnj8 (potassium inwardly-rectifying channel, subfamily J, member 8)
- Atp1b3 (ATPase Na+/K+ transporting subunit beta 3)
- Plcb1 (phospholipase C beta 1)
- Agtr1a (angiotensin II receptor, type 1a)
- Cacna1h (calcium voltage-gated channel subunit alpha1 H)
- Sntb2 (syntrophin, beta 2)
- Adrb1 (adrenoceptor beta 1)
- Atp2a2 (ATPase sarcoplasmic/endoplasmic reticulum Ca2+ transporting 2)
- Kcnj11 (potassium inwardly-rectifying channel, subfamily J, member 11)
- Abcc9 (ATP binding cassette subfamily C member 9)
- Kcne2 (potassium voltage-gated channel subfamily E regulatory subunit 2)
- Tnni1 (troponin I1, slow skeletal type)
- Atp1b1 (ATPase Na+/K+ transporting subunit beta 1)
- Kcnip2 (potassium voltage-gated channel interacting protein 2)
- Itpr1 (inositol 1,4,5-trisphosphate receptor, type 1)
- Tnnt2 (troponin T2, cardiac type)
- Kcnj4 (potassium inwardly-rectifying channel, subfamily J, member 4)
- Atp1a4 (ATPase Na+/K+ transporting subunit alpha 4)
- Tnnc2 (troponin C2, fast skeletal type)
- Chrm2 (cholinergic receptor, muscarinic 2)
- Tnnt1 (troponin T1, slow skeletal type)
- Scn5a (sodium voltage-gated channel alpha subunit 5)
- Kcnj2 (potassium inwardly-rectifying channel, subfamily J, member 2)
- Tnnt3 (troponin T3, fast skeletal type)
- Kcnj5 (potassium inwardly-rectifying channel, subfamily J, member 5)
- Prkar1a (protein kinase cAMP-dependent type I regulatory subunit alpha)
- Kcne1 (potassium voltage-gated channel subfamily E regulatory subunit 1)
- Kcnh2 (potassium voltage-gated channel subfamily H member 2)
- Atp1b4 (ATPase Na+/K+ transporting family member beta 4)
- Kcnd3 (potassium voltage-gated channel subfamily D member 3)
- Mylk (myosin light chain kinase)
- Fxyd2 (FXYD domain-containing ion transport regulator 2)
- Kcna5 (potassium voltage-gated channel subfamily A member 5)
- Tnni3 (troponin I3, cardiac type)
- Atp1a2 (ATPase Na+/K+ transporting subunit alpha 2)
- Slc8a1 (solute carrier family 8 member A1)
- Hcn4 (hyperpolarization activated cyclic nucleotide-gated potassium channel 4)
- Tpm2 (tropomyosin 2)
- Snta1 (syntrophin, alpha 1)
- Pln (phospholamban)
- Atp1a3 (ATPase Na+/K+ transporting subunit alpha 3)
- Atp1a1 (ATPase Na+/K+ transporting subunit alpha 1)
- Kcnj3 (potassium inwardly-rectifying channel, subfamily J, member 3)
- Tnnc1 (troponin C1, slow skeletal and cardiac type)
- Abcc8 (ATP binding cassette subfamily C member 8)
- Calm1 (calmodulin 1)
- Dlg1 (discs large MAGUK scaffold protein 1)

Identifier: PW:0001990
Parent terms: is a ibutilide drug pathway
